COP9 signalosome assembly
Xenopus laevis, Gene Ontology annotations

The aggregation, arrangement and bonding together of a set of components to form a COP9 signalosome.

Identifier: GO:0010387
Parent terms: is a protein-containing complex assembly
Aspect: biological process
Evidence codes: IEA electronic annotation

Genes annotated directly: acts upstream of or within, IEA (4):
cops7b.L cops7b.S cops8.L cops8.S
